GO term: malate metabolic process
Species: Homo sapiens
Database: Gene Ontology annotations
Description: The chemical reactions and pathways involving malate, the anion of hydroxybutanedioic acid, a chiral hydroxydicarboxylic acid. The (+) enantiomer is an important intermediate in metabolism as a component of both the TCA cycle and the glyoxylate cycle.
Identifier: GO:0006108
Synonyms: malate metabolism
Parent terms: is a dicarboxylic acid metabolic process
Aspect: biological process
Evidence codes: IBA biological aspect of ancestor; IDA direct assay; IEA electronic annotation; IMP mutant phenotype

Genes annotated directly (9):
- D2HGDH (D-2-hydroxyglutarate dehydrogenase): involved in, IDA PMID:33431826
- FH (fumarate hydratase): involved in, IDA PMID:30761759; IBA
- MDH1 (malate dehydrogenase 1): involved in, IEA; IBA
- MDH1B (malate dehydrogenase 1B): involved in, IEA; IBA
- MDH2 (malate dehydrogenase 2): involved in, IDA PMID:16740313; IMP PMID:6576816; IEA
- ME1 (malic enzyme 1): involved in, IDA PMID:7622060; IDA PMID:8187880; IEA
- ME3 (malic enzyme 3): involved in, IDA PMID:7818469; IEA
- SUCLA2 (succinate-CoA ligase ADP-forming subunit beta): involved in, IDA PMID:40108300
- SUCLG1 (succinate-CoA ligase GDP/ADP-forming subunit alpha): involved in, IDA PMID:40108300
